# PMC9170821-JCMM-26-3183-s001.xlsx-Endo DAPI ERG VaDadj Vs NC-Gene ERG

Organism: Homo sapiens
Source: Enrichr library Rummagene transcription factors
Set type: gene sets mined from supplementary tables of open-access papers
Resource: https://rummagene.com/

Genes (954):
ABCB1, ABCG1, ABHD12, ABHD3, ABI1, ABLIM1, ABR, ACER2, ACSL3, ACSL4, ACTR2, ACYP2, ADAM28, ADAMTS9, ADAMTSL1, ADGRB3, ADGRF5, ADGRG6, ADGRL2, ADGRL4, ADK, ADNP2, AFF1, AGBL4, AGFG1,
AGO4, AHCTF1, AHSA1, AIG1, AKAP10, AKAP12, AKAP6, AKAP9, ALCAM, ALOX5, ALPK1, AMBRA1, ANAPC16, ANK2, ANK3, ANKRD17, ANKRD33B, ANKRD37, ANKRD44, ANKS1B, ANKUB1, ANO6, ANXA1, ANXA3, ANXA5,
AOAH, AP1B1, APBA1, APBB1IP, APOE, APP, APPL2, ARAP2, ARFGEF1, ARHGAP12, ARHGAP15, ARHGAP22, ARHGAP24, ARHGAP25, ARHGAP5, ARHGEF28, ARHGEF6, ARID1A, ARMH3, ARRB1, ASAP1, ASCC3, ASPH, ATG4C, ATM,
ATN1, ATP11A, ATP8A1, ATP8B4, ATP9B, ATRN, ATXN10, AUTS2, AZIN1, BACE2, BAG3, BANP, BCAS2, BCL10, BCL2, BHLHE41, BICRAL, BIN1, BLNK, BMP2K, BMP6, BPTF, BRWD1, BST2, BTBD7,
BTBD9, C1QB, C2CD2, C2CD5, C3, C8orf44-SGK3, CAB39, CACNA1A, CACNA1D, CACYBP, CADM1, CADM2, CADPS2, CALCOCO2, CALCRL, CALD1, CAMK1D, CAMK2D, CARHSP1, CASP1, CASP4, CASP5, CASP7, CBFA2T2, CBL,
CBLB, CCDC50, CCDC59, CCDC7, CCDC88A, CCDC91, CCN1, CCN2, CCND3, CCNL1, CCT3, CCT4, CCT5, CD53, CD74, CD86, CDC14B, CDC14C, CDC42BPA, CDC42SE2, CDH11, CDH18, CDK19, CDKN1A, CDYL2,
CEBPD, CELF1, CEMIP2, CERS6, CFAP161, CGAS, CGNL1, CHD7, CHD9, CHIC2, CHKA, CHORDC1, CHRNA5, CHST11, CHSY3, CIITA, CLDN5, CLK1, CLU, CMIP, CNKSR3, CNST, CNTNAP2, CNTNAP3, CNTNAP3B,
CNTNAP3C, COBLL1, COL19A1, COMMD10, COPA, CP, CPED1, CPM, CPNE8, CPQ, CPVL, CREM, CRIM1, CRTC3, CSF1R, CSF2RA, CSF3R, CSMD1, CSNK1A1, CTNNA3, CTNNAL1, CTSB, CWF19L2, CX3CR1, CYFIP1,
CYP39A1, CYRIB, DAB1, DCAF6, DDHD2, DDX5, DEDD2, DENND3, DGKE, DIAPH2, DIP2B, DLEU7, DLG2, DLGAP1, DMXL1, DNAAF9, DNAJA1, DNAJA4, DNAJB1, DNAJB6, DNMT3A, DOCK1, DOCK10, DOCK11, DOCK2,
DOCK3, DOCK5, DOCK8, DOCK9, DPH6, DPP10, DPYSL2, DSCAM, DST, DTNA, DTNB, EDIL3, EDN1, EGFL7, EGFR, EHMT1, EIF1, EIF4G3, EIF5, ELOVL5, EML4, ENSA, ENTPD1, EPAS1, EPB41,
EPB41L2, EPS15, EPSTI1, ERG, ERO1A, ESYT2, ETS1, EVI5, EVL, EXOC5, FAF1, FAM135A, FAM13A, FAM13B, FAM149A, FAM167B, FAM168A, FAM219A, FAR2, FARS2, FBXL20, FCGBP, FERMT2, FGFR1, FGFR1OP2,
FKBP4, FKBP5, FLNB, FMN1, FMNL3, FNBP1, FOSL2, FOXF1, FOXP2, FRMD4A, FRMD4B, FRMD5, FTL, FUT8, FXR1, FYB1, FYN, FZD4, G3BP1, GAB2, GAB4, GALNT10, GALNT18, GALNT2, GAREM1,
GARRE1, GAS7, GATAD2B, GBP1, GBP2, GBP3, GIPC2, GJA1, GLDN, GLIS3, GLS, GNA13, GNAS, GNG7, GOLGA4, GOLM1, GOLM2, GPATCH8, GPBP1, GPD2, GPHRA, GPHRB, GPM6A, GPM6B, GRAMD1B,
GRB10, GRB2, GRK3, GRK5, GTF2I, H2AC4, H2AC8, HAVCR2, HBP1, HDAC8, HDAC9, HEATR5B, HERC4, HIBCH, HIPK2, HIVEP1, HIVEP2, HIVEP3, HLA-DRA, HMGB1, HNRNPA2B1, HNRNPA3, HNRNPF, HNRNPU, HOMER2,
HOPX, HRH1, HS3ST4, HSP90AA1, HSP90AA4P, HSP90AB1, HSP90AB3P, HSPA1A, HSPA1B, HSPA4, HSPA4L, HSPA8, HSPA9, HSPB1, HSPD1, HSPE1, HSPH1, HTRA1, ID3, IFI44L, IFNGR2, IFRD1, IGF1R, IGFBP7, IGSF21,
IKZF1, IL17RA, IL1RAPL1, IL3RA, INO80D, INPP5A, INPP5D, IPCEF1, IQCJ-SCHIP1, IRF2BP2, ITCH, ITFG1, ITGA2, ITGA5, ITGAX, ITGB1, ITM2B, ITPR1, ITPR2, ITPRID2, IVNS1ABP, JAK2, JAZF1, JDP2, JUN,
KAT2B, KAT6B, KCNIP1, KCNIP4, KCNK13, KCNMA1, KCNQ1, KCNQ3, KCTD8, KDM2A, KHDRBS3, KIAA1549, KIF13A, KIF13B, KIF16B, KIRREL3, KLF6, KLF7, KLHL5, KTN1, L3MBTL4, LAMA4, LAMA5, LAMP2, LAPTM5,
LARP4, LCA5, LCOR, LDLR, LDLRAD3, LDLRAD4, LHFPL2, LHFPL6, LIMCH1, LIMS1, LINGO1, LONP2, LPAR1, LPAR6, LPCAT2, LPGAT1, LPIN2, LRIG1, LRMDA, LRRK1, LRRK2, LSMEM1, LY86, LY96, LYN,
MACROD2, MAF, MAFF, MAFG, MAFK, MAML2, MAML3, MANBA, MAP3K13, MAP3K5, MAP7, MAPK1IP1L, MAPKAP1, MAST4, MBNL1, MBOAT7, MBP, MCL1, MCTP1, MCU, MFHAS1, MGAT4A, MIB1, MITF, MKNK2,
MLKL, MOB4, MOBP, MON2, MORF4L2, MOSMO, MPDZ, MRPL18, MRPS6, MRTFB, MSI2, MSL3, MSN, MSX1, MT1X, MT2A, MTCH1, MTMR3, MTSS1, MVB12B, MYCT1, MYH9, MYO10, MYO1E, MYO1F,
MYO5A, MYO9B, NAA16, NAALADL2, NAIP, NAV2, NAV3, NBEA, NCAM1, NCAM2, NCF1, NCF1B, NCF1C, NCK2, NCKAP1L, NCKAP5, NDRG1, NEBL, NEDD4L, NEDD9, NEK10, NES, NFATC2, NFIB, NFIC,
NFIL3, NHERF2, NKRF, NMT2, NOP58, NOTCH1, NPAS2, NPAS3, NPL, NR4A1, NRP1, NRXN3, NSD1, NTM, NUDC, NUDT9, NUFIP2, NXN, OLR1, OPA3, OTUD7A, OXR1, P2RX7, P2RY12, P4HA1,
P4HA2, PACSIN2, PADI2, PAG1, PALD1, PAM, PAPOLA, PARP14, PARVB, PAWR, PBRM1, PCDH9, PCM1, PCNX2, PDE10A, PDE1C, PDE4B, PDSS2, PDZD2, PDZRN3, PEX5L, PFKFB3, PHACTR1, PHC2, PHF10,
PHLDB2, PHLPP1, PIAS1, PIAS2, PICALM, PIGL, PIK3AP1, PIK3R5, PITPNB, PITPNC1, PITPNM2, PKD2, PKN2, PKN3, PKP4, PLA1A, PLAUR, PLCB1, PLCG2, PLCL1, PLCL2, PLD1, PLEKHG1, PLOD2, PLP1,
PLPP1, PLS3, PLSCR1, PLSCR4, PLXDC2, PLXNA2, PMAIP1, PNLDC1, PODXL, PON2, POU2F1, POU2F2, PPFIBP1, PPID, PPM1B, PPP1R12B, PPP1R15A, PPP1R21, PPP1R3B, PPP2CB, PPP2R2B, PPP6R2, PREX1, PREX2, PRKACB,
PRKAG2, PRKCB, PRKCH, PRKD1, PRKN, PRUNE2, PSAP, PSD3, PSEN1, PTGES3, PTK2, PTPA, PTPN14, PTPN2, PTPRA, PTPRC, PTPRD, PTPRG, PTPRJ, PTPRM, PTPRN2, PTPRT, PUM1, QKI, QTMAN,
R3HDM2, RAB10, RAB31, RABGAP1L, RALGAPA1, RANGAP1, RAP1A, RAP1GDS1, RAPGEF1, RAPGEF2, RAPGEF4, RASA2, RASGEF1B, RASGEF1C, RASGRF2, RBFOX1, RBKS, RBM26, RBM47, RBPMS, RCSD1, REV3L, RFX7, RGCC, RGS1,
RGS10, RGS12, RGS16, RHBDF2, RICTOR, RIN2, RIN3, RND3, RNF111, RNF13, RNF130, RNF144B, RNF149, RNF150, RNF169, RNF213, RNF217, RNF220, RNF38, ROCK1, RPL11, RPLP1, RPRD2, RPS16, RPS23,
RPS6KA2, RPS6KA3, RREB1, RSF1, RSRC1, RTN1, RTTN, RUNX1, RUNX2, RUVBL2, RYBP, RYR1, SAMD4A, SAMHD1, SAMSN1, SARAF, SASH1, SBNO2, SCAF8, SCIN, SCLT1, SDCBP, SDCCAG8, SELENOW, SEM1,
SEMA4D, SEMA6B, SENP6, SERF2, SERPINE1, SERPINH1, SERTAD1, SESN3, SESTD1, SETD2, SETX, SGCZ, SGK1, SGK3, SH3BGRL, SH3RF3, SHANK2, SHLD1, SHROOM1, SHTN1, SIPA1L1, SIPA1L3, SIX4, SKAP2, SLA,
SLBP, SLC11A1, SLC1A3, SLC23A2, SLC24A2, SLC25A13, SLC26A3, SLC2A5, SLC30A1, SLC38A2, SLC39A11, SLC44A1, SLC7A1, SLC7A11, SLC8A1, SLC9A9, SLCO2B1, SMAD1, SMAD2, SMAD9, SMAP2, SMURF1, SNAP23, SND1, SNX29,
SNX29P2, SNX3, SOCS3, SOCS6, SOD1, SOD2, SORBS1, SORL1, SOX5, SPATA6, SPATA6L, SPATS2L, SPECC1, SPG11, SPINDOC, SPOCK1, SPP1, SPRED1, SPTAN1, SPTLC2, SQSTM1, SRFBP1, SRGAP2, SRGAP3, SRGN,
SRP14, SSH2, ST13, ST13P4, ST13P5, ST18, ST6GAL1, ST8SIA4, ST8SIA6, STARD4, STAT3, STAU2, STIP1, STK4, STOM, STRBP, STX8, SUCLG2, SUGT1, SUMF1, SUPT3H, SVIL, SYK, SYN3, SYNDIG1,
SYNE2, SYT17, SYTL3, TAB2, TANC1, TANC2, TAOK1, TAOK3, TBC1D12, TBC1D14, TBC1D2, TBL1XR1, TBXAS1, TCAF2, TCAF2C, TCEAL9, TCF7L2, TCP1, TEAD1, TEK, TENM3, TENM4, TET3, TF, TFEC,
TGFBR1, TIAM1, TIMP2, TLN2, TLR2, TM4SF1, TMCC1, TMCC3, TMEM117, TMEM140, TMEM144, TMEM156, TMEM163, TMEM87B, TMSB10, TNFRSF10A, TNFRSF10B, TNFRSF10C, TNFRSF10D, TNFRSF12A, TNRC18, TNRC6A, TNRC6B, TNS3, TOR1AIP2,
TPK1, TPM1, TPT1, TPT1P8, TRAF2, TRAK2, TRAPPC9, TRIM2, TRIM25, TRIM26, TRIM56, TRIO, TRIP12, TRPC4AP, TRPM2, TSHZ1, TSHZ2, TSPAN5, TTC19, TTLL7, TULP4, TUT4, TXNRD1, UBAC2, UBB,
UBC, UBE2B, UBE2D2, UBE2D3, UBE4B, UBR1, UEVLD, UGP2, UMAD1, UNC5C, USP24, USP25, USP32, USP53, USP6, USPL1, UTP23, VAV1, VCL, VPS13B, VPS8, VRK2, WARS1, WASF2, WASHC4,
WDFY2, WDFY3, WDFY4, WDPCP, WDR7, WDR70, WIPF1, WSB1, WWOX, XPR1, XYLT1, YBX3, ZC3HAV1, ZDHHC14, ZDHHC18, ZEB1, ZEB2, ZFAND2A, ZFHX3, ZFP36L1, ZFP36L2, ZFPM2, ZIC1, ZMYND8, ZNF609,
ZNF652, ZNF710, ZNF800, ZNRF2

Study: PMC9170821
